Organism: Homo sapiens
Source: ChEA3 tissue library, urinary
Content: genes co-expressed with the factor in samples of this tissue

Co-expressed genes (300):
TET2 AAK1 SLC25A39P1 USF3 RC3H1 FRYL SIDT1 REL GCSAM SPATA31G1 MAP3K2 RP1-21O18.3 RAB11FIP1P1 RAPH1 USP34 SMG1 ANKMY1 PRDM2 VPS13D CLOCK GGNBP1 INO80D ACP6 GCSAML MTCO3P11
BLTP1 RABGAP1L AC006461.2 RP11-332O19.2 SOS1 ZNF440 RP11-393I2.2 ASH1L SPG11 GDAP2 LPP ADGB NF1 TMC7 PSMD10P1 USP31 ZBED6 CCSER1 PFN1P2 INPP4B DGKH RP11-454F8.2 ARAP2 NFAT5 ZNF846
RP11-274B21.1 KMT2C ARGFXP2 LY75 ZNF808 OMG BNIP3P42 ASXL2 RP5-1049G16.4 NCOA3 OR7A19P RP11-420A21.1 NDUFS5P1 NBEAL1 SERINC5 LCOR POU5F2 ST3GAL5 CFLAR ZNF562 RP11-453N18.1 PRRC2C TMEM154 RP11-539G18.1 IKZF2
KLF3 DDX18P5 MARK2P8 RP1-315G1.1 DDI2 SLC68A2P CD46 AC114812.9 ZNF321P ZNF799 AC026348.1 RP11-46A10.6 RP11-488L18.4 VPS13C AGO4 CYP4Z1 ETV6 VPS8 MCTP2 BAZ2B PGAP1 BRAF ZMYM6 ZNF552 RP11-56B16.1
ZNF141 MR1 ZBTB37 TIGD1 HSPBAP1 PATJ ARID1B AFF1 NPAS2 TCP11L2 RP11-354B3.1 MRTFB SMG1P1 KLHL24 AHR DENND2D POC1B RP11-423E7.1 MARK2P4 SETD2 ITSN2 REV1 RP11-188C12.2 CRIPTOP5 LNPEP
ZNF587B RPL17P11 RP11-793H13.12 TRIM38 ZNF586 SPDYE16 SLC9C1 BNIP3P25 ZNF561 SDR42E1 ENTPD3 ZNF160 ZNF91 RPS20P31 TPM3P9 ARFGEF3 CTD-2381F24.1 GS1-124K5.2 SGPL1 PARP8 ZNF292 CYCSP4 ZNF852 PRSS48 SYNRG
C3orf52 SLX4IP SKIL TMPPE KRR1P1 WDFY3 ILF2P1 ATXN7 ACTR3C MAML3 HEATR5B CYP4Z2P THRB CLHC1 SLC14A1 ATP8B1 GOLGB1 LGALS8 DENND1B MARCKSL1P1 RP11-631M21.7 NONOP2 RPL18P10 RNF213 RP11-507K12.1
RPL9P30 NPAP1 RP1-168P16.3 ATAD2B RP11-46A10.8 RP11-351O1.4 ZNF75BP CYP3A5 VPS13B SMAD3 TSHZ2 RP11-22B10.3 CENPUP2 KARS1P1 RP11-177N22.2 PUM2 TFPI BROX B4GALNT2 BMP2KL MAPK10 FER1L4 SAMD12 TRIM4 RP11-99A14.1
AC007000.10 RP1-224A6.8 AC013410.1 AC009060.1 LYST ANKRD50 RP11-8L18.3 MBD5 CCNT2 ZNF493 SPICE1 RPL37P1 RP11-470B22.1 TMEM63A GS1-165B14.2 PDHA1P1 RP11-340C20.3 ZNF708 ZNF654 RPL7L1P10 TBL1XR1 FRY POLR2J2 ZNF217 AP004289.2
CFAP44 RP1-102G20.2 AP000769.1 SPRED2 ZNF655 SPDYE10 EOGT CDC42EP3P1 AC091492.2 ZNF626 MLANA CNOT6L TANC2 ZNF621 VCPIP1 CTD-2062A1.2 ZNF264 RP11-556O9.4 RP11-220I1.4 UBN2 RP1-95L4.2 TRAK1 ATF7IP TMPRSS4 MAST4
FAT1 BIRC6 BNIP3P8 RLIMP1 RP11-479F13.1 ZNF611 NRBF2P5 HSPE1P27 GSDMB RNASEL AC003989.4 DIP2C-AS1 ARFGEF1 NOTCH2NLA YBX1P7 CASP10 RP1-37M3.8 RASA2 ZNF107 HLA-DQA1 HSD17B2 ESR2 BMPR2 TBX3 AC002543.2
SMG1P3 BNIP3P26 ZNF442 RP11-17E4.1 RP11-665C16.1 ZNF528 SFT2D2 PARP4 RP11-82O19.2 RALGAPB TRIM66 ZNF439 MKNK1 PEX13 RP11-108A14.2 RP11-162G10.1 ALOX12P2 FARP2 LONP2 MAP3K5 RP1-102G20.4 SZT2 RP11-15J10.8 BNIP3P10 SCAF11

Transcription factor: ELK4 (ETS transcription factor ELK4)
